Phenotype: sensitive to cycloheximide (part 2 of 3)
Species: Schizosaccharomyces pombe
Database: PomBase single-locus phenotype annotations
Description: A phenotype observed in the vegetative growth phase of the life cycle in which cells show increased sensitivity to cycloheximide. Cells stop growing (and may die) at a concentration of cycloheximide that allows wild type cells to grow.
Identifier: FYPO:0000104
Synonyms: hypersensitive to cycloheximide; sensitive to cycloheximide during vegetative growth
Parent terms: is a increased sensitivity to chemical during vegetative growth

Genes whose perturbation gives this phenotype, continued:
- kin1: kin1delta (deletion, cell growth assay) PMID:15821139
- klp5: klp5delta (deletion, cell growth assay) PMID:37787768
- klp6: klp6delta (deletion, cell growth assay) PMID:37787768
- knh2: knh2delta (deletion, cell growth assay) PMID:37787768
- knh4: knh4delta (deletion, cell growth assay) PMID:37787768
- kri1: kri1delta (deletion, cell growth assay) PMID:37787768
- kti12: kti12delta (deletion, cell growth assay) PMID:37787768
- laf2: laf2delta (deletion, cell growth assay) PMID:37787768
- lag1: lag1delta (deletion, cell growth assay) PMID:37787768
- lam2: lam2delta (deletion, cell growth assay) PMID:37787768
- lam3: lam3delta (deletion, cell growth assay) PMID:27168121
- lcf1: lcf1delta (deletion, cell growth assay) PMID:34984977
- ldb1: ldb1delta (deletion, cell growth assay) PMID:37787768
- lem2: lem2delta (deletion, cell growth assay) PMID:37787768
- leo1: leo1delta (deletion, cell growth assay) PMID:37787768
- leu1: leu1delta (deletion, cell growth assay) PMID:37787768
- leu3: leu3delta (deletion, cell growth assay) PMID:37787768
- leu5: leu5delta (deletion, cell growth assay) PMID:37787768
- lip2: lip2delta (deletion, cell growth assay) PMID:37787768
- liz1: liz1delta (deletion, cell growth assay) PMID:37787768
- lkh1: lkh1delta (deletion, cell growth assay) PMID:15821139
- lnp1: lnp1delta (deletion, cell growth assay) PMID:37787768
- loz1: loz1delta (deletion, cell growth assay) PMID:37787768
- lsc2: lsc2delta (deletion, cell growth assay) PMID:37787768
- lsg1: lsg1delta (deletion, cell growth assay) PMID:37787768
- lsk1: lsk1delta (deletion, cell growth assay) PMID:37787768
- lsm1: lsm1delta (deletion, cell growth assay) PMID:25552606; lsm1delta (deletion, cell growth assay) PMID:37787768
- ltc1 (sterol transfer protein Ltc1): ltc1delta (deletion, cell growth assay) PMID:37787768
- lub1 (WD repeat protein Lub1): lub1delta (deletion, cell growth assay) PMID:37787768
- lys1: lys1delta (deletion, cell growth assay) PMID:37787768
- lys12: lys12delta (deletion, cell growth assay) PMID:37787768
- lys2: lys2delta (deletion, cell growth assay) PMID:37787768
- lys3: lys3delta (deletion, cell growth assay) PMID:37787768
- lys9: lys9delta (deletion, cell growth assay) PMID:37787768
- maa1: maa1delta (deletion, cell growth assay) PMID:37787768
- mac1 (protein Mac1): mac1delta (deletion, cell growth assay) PMID:37787768
- mag2: mag2delta (deletion, cell growth assay) PMID:37787768
- mak3: mak3delta (deletion, cell growth assay) PMID:37787768
- mam4: mam4delta (deletion, cell growth assay) PMID:37787768
- mbf1: mbf1delta (deletion, cell growth assay) PMID:37787768
- mbx1: mbx1delta (deletion, cell growth assay) PMID:37787768
- mce1: mce1delta (deletion, cell growth assay) PMID:37787768
- mcp4: mcp4delta (deletion, cell growth assay) PMID:37787768
- mcs4 (response regulator Mcs4): mcs4delta (deletion, cell growth assay) PMID:37787768
- mde4: mde4delta (deletion, cell growth assay) PMID:37787768
- med1 (mediator complex subunit Med1): med1delta (deletion, cell growth assay) PMID:37787768
- med13: med13delta (deletion, cell growth assay) PMID:37787768
- med18: med18delta (deletion, cell growth assay) PMID:37787768
- med20: med20delta (deletion, cell growth assay) PMID:37787768
- med6: med6delta (deletion, cell growth assay) PMID:25552606; med6delta (deletion, cell growth assay) PMID:37787768
- mep33: mep33delta (deletion, cell growth assay) PMID:37787768
- met1: met1delta (deletion, cell growth assay) PMID:37787768
- met10: met10delta (deletion, cell growth assay) PMID:37787768
- met11 (methylenetetrahydrofolate reductase Met11): met11delta (deletion, cell growth assay) PMID:37787768
- met16: met16delta (deletion, cell growth assay) PMID:37787768
- met3: met3delta (deletion, cell growth assay) PMID:37787768
- met8: met8delta (deletion, cell growth assay) PMID:37787768
- meu13: meu13delta (deletion, cell growth assay) PMID:37787768
- meu22: meu22delta (deletion, cell growth assay) PMID:37787768
- meu29: meu29delta (deletion, cell growth assay) PMID:37787768
- meu7: meu7delta (deletion, cell growth assay) PMID:37787768
- mga2 (IPT/TIG ankyrin repeat-containing transcription regulator): mga2delta (deletion, cell growth assay) PMID:37787768
- mgr2: mgr2delta (deletion, cell growth assay) PMID:37787768
- mgr3: mgr3delta (deletion, cell growth assay) PMID:37787768
- mgs1: mgs1delta (deletion, cell growth assay) PMID:37787768
- mhf1: mhf1delta (deletion, cell growth assay) PMID:37787768
- mhf2: mhf2delta (deletion, cell growth assay) PMID:37787768
- mic26: mic26delta (deletion, cell growth assay) PMID:37787768
- mic60: mic60delta (deletion, cell growth assay) PMID:37787768
- mid1: mid1delta (deletion, cell growth assay) PMID:37787768
- mid2: mid2delta (deletion, cell growth assay) PMID:37787768
- mim1: mim1delta (deletion, cell growth assay) PMID:37787768
- mis3: mis3-224 (amino_acid_mutation, Not assayed or wild type, cell growth assay) PMID:15126629
- mkh1 (MEK kinase (MEKK) Mkh1): mkh1delta (deletion, cell growth assay) PMID:37787768
- mlo1: mlo1delta (deletion, cell growth assay) PMID:37787768
- mmb1: mmb1delta (deletion, cell growth assay) PMID:37787768
- mmd1: mmd1delta (deletion, cell growth assay) PMID:37787768
- mme1 (ATP-Mg/Pi carrier protein): mme1delta (deletion, cell growth assay) PMID:37787768
- mmp1 (endopeptidase catalytic subunit): mmp1delta (deletion, cell growth assay) PMID:37787768
- mmp2: mmp2delta (deletion, cell growth assay) PMID:37787768
- mms19: mms19delta (deletion, cell growth assay) PMID:37787768
- mmt1: mmt1delta (deletion, cell growth assay) PMID:37787768
- moa1: moa1delta (deletion, cell growth assay) PMID:37787768
- mod21: mod21delta (deletion, cell growth assay) PMID:37787768
- mok11: mok11delta (deletion, cell growth assay) PMID:37787768
- mpc2: mpc2delta (deletion, cell growth assay) PMID:37787768
- mph1: mph1delta (deletion, cell growth assay) PMID:15821139; mph1delta (deletion, cell growth assay) PMID:37787768
- mpn1 (3'-5'-RNA exonuclease Mpn1): mpn1delta (deletion, cell growth assay) PMID:37787768
- mre11: mre11delta (deletion, cell growth assay) PMID:37787768
- mrf1: mrf1delta (deletion, cell growth assay) PMID:37787768
- mrh5: mrh5delta (deletion, cell growth assay) PMID:37787768
- mrl1: mrl1delta (deletion, cell growth assay) PMID:37787768
- mrpl1: mrpl1delta (deletion, cell growth assay) PMID:37787768
- mrpl39: mrpl39delta (deletion, cell growth assay) PMID:34984977
- mrpl44: mrpl44delta (deletion, cell growth assay) PMID:37787768
- mrpl50 (protein Mrpl50): mrpl50delta (deletion, cell growth assay) PMID:37787768
- msa1: msa1delta (deletion, cell growth assay) PMID:37787768
- msc1: msc1delta (deletion, cell growth assay) PMID:37787768
- msh2: msh2delta (deletion, cell growth assay) PMID:37787768
- msh6: msh6delta (deletion, cell growth assay) PMID:37787768
- msn5: msn5delta (deletion, cell growth assay) PMID:37787768
- mso1: mso1delta (deletion, cell growth assay) PMID:37787768
- mss1: mss1delta (deletion, cell growth assay) PMID:37787768
- mss116: mss116delta (deletion, cell growth assay) PMID:37787768
- msy2: msy2delta (deletion, cell growth assay) PMID:37787768
- mtf2: mtf2delta (deletion, cell growth assay) PMID:37787768
- mtl16: mtl16delta (deletion, cell growth assay) PMID:37787768
- mtl3: mtl3delta (deletion, cell growth assay) PMID:37787768
- mto1: mto1delta (deletion, cell growth assay) PMID:37787768
- mtq2: mtq2delta (deletion, cell growth assay) PMID:37787768
- mtx1: mtx1delta (deletion, cell growth assay) PMID:37787768
- mub1: mub1delta (deletion, cell growth assay) PMID:37787768
- mud1: mud1delta (deletion, cell growth assay) PMID:37787768
- mug112: mug112delta (deletion, cell growth assay) PMID:37787768
- mug114: mug114delta (deletion, cell growth assay) PMID:37787768
- mug115: mug115delta (deletion, cell growth assay) PMID:37787768
- mug14: mug14delta (deletion, cell growth assay) PMID:37787768
- mug147: mug147delta (deletion, cell growth assay) PMID:37787768
- mug157: mug157delta (deletion, cell growth assay) PMID:37787768
- mug165: mug165delta (deletion, cell growth assay) PMID:37787768
- mug166: mug166delta (deletion, cell growth assay) PMID:37787768
- mug177: mug177delta (deletion, cell growth assay) PMID:37787768
- mug33: mug33delta (deletion, cell growth assay) PMID:37787768
- mug37: mug37delta (deletion, cell growth assay) PMID:37787768
- mug45: mug45delta (deletion, cell growth assay) PMID:37787768
- mug5: mug5delta (deletion, cell growth assay) PMID:37787768
- mug65: spo73delta (deletion, cell growth assay) PMID:37787768
- mug8: mug8delta (deletion, cell growth assay) PMID:37787768
- mug86: mug86delta (deletion, cell growth assay) PMID:37787768
- mug93: mug93delta (deletion, cell growth assay) PMID:37787768
- mus7: mus7delta (deletion, cell growth assay) PMID:37787768
- myo1: myo1delta (deletion, cell growth assay) PMID:37787768
- myo51: myo51delta (deletion, cell growth assay) PMID:37787768
- myo52: myo52delta (deletion, cell growth assay) PMID:37787768
- myp2: myp2delta (deletion, cell growth assay) PMID:37787768
- naa30: naa30delta (deletion, cell growth assay) PMID:37787768
- naa35: naa35delta (deletion, cell growth assay) PMID:37787768
- naa38: naa38delta (deletion, cell growth assay) PMID:37787768
- nap1: nap1delta (deletion, cell growth assay) PMID:37787768
- nap2: nap2delta (deletion, cell growth assay) PMID:37787768
- nas6: nas6delta (deletion, cell growth assay) PMID:37787768
- nat2: nat2delta (deletion, cell growth assay) PMID:37787768
- nbl1: nbl1delta (deletion, cell growth assay) PMID:37787768
- nbs1: nbs1delta (deletion, cell growth assay) PMID:37787768
- nem1: nem1delta (deletion, cell growth assay) PMID:37787768
- nem2: nem2delta (deletion, cell growth assay) PMID:37787768
- neo1: neo1delta (deletion, cell growth assay) PMID:37787768
- new11: new11delta (deletion, cell growth assay) PMID:37787768
- new14: new14delta (deletion, cell growth assay) PMID:37787768
- new20: new20delta (deletion, cell growth assay) PMID:37787768
- new25: new25delta (deletion, cell growth assay) PMID:37787768
- nfs1: nfs1delta (deletion, cell growth assay) PMID:37787768
- nfu1: nfu1delta (deletion, cell growth assay) PMID:37787768
- ngg1: ngg1delta (deletion, cell growth assay) PMID:37787768
- nhe1: nhe1delta (deletion, cell growth assay) PMID:37787768
- nhp6: nhp6delta (deletion, cell growth assay) PMID:37787768
- nht1: nht1delta (deletion, cell growth assay) PMID:37787768
- nif1: nif1delta (deletion, cell growth assay) PMID:37787768
- nod1: nod1delta (deletion, cell growth assay) PMID:37787768
- nog2: nog2delta (deletion, cell growth assay) PMID:37787768
- nop12: nop12delta (deletion, cell growth assay) PMID:37787768
- nop52: nop52delta (deletion, cell growth assay) PMID:37787768
- not11: not11delta (deletion, cell growth assay) PMID:37787768
- npp106: npp106delta (deletion, cell growth assay) PMID:37787768
- nrd1: nrd1delta (deletion, cell growth assay) PMID:25375137; nrd1delta (deletion, cell growth assay) PMID:37787768
- nrk1: nrk1delta (deletion, cell growth assay) PMID:37787768
- nrm1: nrm1delta (deletion, cell growth assay) PMID:37787768
- nth1: nth1delta (deletion, cell growth assay) PMID:37787768
- nto1: nto1delta (deletion, cell growth assay) PMID:37787768
- ntp1: ntp1delta (deletion, cell growth assay) PMID:37787768
- nts1: nts1delta (deletion, cell growth assay) PMID:37787768
- nup124: nup124delta (deletion, cell growth assay) PMID:37787768
- nup132: nup132delta (deletion, cell growth assay) PMID:37787768
- nup184: nup184delta (deletion, cell growth assay) PMID:37787768
- nup37: nup37delta (deletion, cell growth assay) PMID:37787768
- nup40: nup40delta (deletion, cell growth assay) PMID:37787768
- nup60: nup60delta (deletion, cell growth assay) PMID:37787768
- nup61: nup61delta (deletion, cell growth assay) PMID:37787768
- nur1 (protein nur1): nur1delta (deletion, cell growth assay) PMID:37787768
- nus1: nus1delta (deletion, cell growth assay) PMID:37787768
- nvj2: nvj2delta (deletion, cell growth assay) PMID:37787768
- nxt3: nxt3delta (deletion, cell growth assay) PMID:37787768
- obr1: obr1delta (deletion, cell growth assay) PMID:37787768
- oca8: oca8delta (deletion, cell growth assay) PMID:37787768
- och1: och1delta (deletion, cell growth assay) PMID:27168121
- oct1: oct1delta (deletion, cell growth assay) PMID:37787768
- ofd1: ofd1delta (deletion, cell growth assay) PMID:37787768
- oga1: oga1delta (deletion, cell growth assay) PMID:37787768
- ogm1 (ER membrane protein O-mannosyltransferase Ogm1): ogm1delta (deletion, cell growth assay) PMID:37787768
- ogm4: ogm4delta (deletion, cell growth assay) PMID:37787768
- omh6: omh6delta (deletion, cell growth assay) PMID:37787768; omh6delta (deletion, cell growth assay) PMID:27168121
- opi10: opi10delta (deletion, cell growth assay) PMID:37787768
- ort1: ort1delta (deletion, cell growth assay) PMID:37787768
- osh2: osh2delta (deletion, cell growth assay) PMID:37787768
- osr2: osr2delta (deletion, cell growth assay) PMID:37787768
- otg3 (alpha-1,3-galactosyltransferase Otg3): otg3delta (deletion, cell growth assay) PMID:37787768
- oxa102: oxa102delta (deletion, cell growth assay) PMID:37787768
- pabp: pabpdelta (deletion, cell growth assay) PMID:37787768
- pac3: pac3delta (deletion, cell growth assay) PMID:37787768
- pac4: pac4delta (deletion, cell growth assay) PMID:37787768
- paf1: paf1delta (deletion, cell growth assay) PMID:37787768
- pal1: pal1delta (deletion, cell growth assay) PMID:37787768
- pam17 (TIM23 translocase complex-associated motor subunit Pam17): pam17delta (deletion, cell growth assay) PMID:37787768
- pan1: pan1delta (deletion, cell growth assay) PMID:37787768
- pan2: pan2delta (deletion, cell growth assay) PMID:37787768
- pan3: pan3delta (deletion, cell growth assay) PMID:37787768
- pap1: pap1delta (deletion, cell growth assay) PMID:37787768; pap1delta (deletion, cell growth assay) PMID:9585505; pap1delta (deletion, cell growth assay) PMID:11129048
- par2: par2delta (deletion, cell growth assay) PMID:37787768
- pas1: pas1delta (deletion, cell growth assay) PMID:37787768
- pas4: pas4delta (deletion, cell growth assay) PMID:37787768
- pby1: pby1delta (deletion, cell growth assay) PMID:37787768
- pcc1: pcc1delta (deletion, cell growth assay) PMID:37787768
- pck1: pck1delta (deletion, cell growth assay) PMID:37787768
- pck2 (protein kinase C Pck2): pck2delta (deletion, cell growth assay) PMID:37787768; sts6-8 (unknown, Not assayed or wild type, cell growth assay) PMID:9405296
- pcl1: pcl1delta (deletion, cell growth assay) PMID:37787768
- pcy1: pcy1delta (deletion, cell growth assay) PMID:37787768
- pdc1: pdc1delta (deletion, cell growth assay) PMID:37787768
- pdc2: pdc2delta (deletion, cell growth assay) PMID:37787768
- pdk1: pdk1delta (deletion, cell growth assay) PMID:37787768
- pdp3: pdp3delta (deletion, cell growth assay) PMID:37787768
- pdr16: pdr16delta (deletion, cell growth assay) PMID:37787768
- pds5: pds5delta (deletion, cell growth assay) PMID:37787768
- pef1: pef1delta (deletion, cell growth assay) PMID:37787768
- pek1 (MAP kinase kinase Pek1): pek1delta (deletion, cell growth assay) PMID:37787768
- pep3: pep3delta (deletion, cell growth assay) PMID:37787768
- pet1: pet1delta (deletion, cell growth assay) PMID:37787768
- pet117: pet117delta (deletion, cell growth assay) PMID:37787768
- pet2: pet2delta (deletion, cell growth assay) PMID:37787768
- pet3: pet3delta (deletion, cell growth assay) PMID:37787768
- pex1: pex1delta (deletion, cell growth assay) PMID:37787768
- pex11: pex11delta (deletion, cell growth assay) PMID:37787768
- pex12 (ubiquitin-protein ligase E3): pex12delta (deletion, cell growth assay) PMID:37787768
- pex13: pex13delta (deletion, cell growth assay) PMID:37787768
- pex14: pex14delta (deletion, cell growth assay) PMID:37787768
- pex19: pex19delta (deletion, cell growth assay) PMID:37787768
- pex3: pex3delta (deletion, cell growth assay) PMID:37787768
- pex5: pex5delta (deletion, cell growth assay) PMID:37787768
- pex6: pex6delta (deletion, cell growth assay) PMID:37787768
- pfa5: pfa5delta (deletion, cell growth assay) PMID:37787768
- pfd4: pfd4delta (deletion, cell growth assay) PMID:37787768
- pfd5: pfd5delta (deletion, cell growth assay) PMID:37787768
- pfk1: pfk1delta (deletion, cell growth assay) PMID:37787768
- pfl5: pfl5delta (deletion, cell growth assay) PMID:37787768
- pgl1: pgl1delta (deletion, cell growth assay) PMID:37787768
- pha2: pha2delta (deletion, cell growth assay) PMID:37787768
- php3: php3delta (deletion, cell growth assay) PMID:37787768
- php5 (CCAAT-binding factor complex histone fold subunit Php5): php5delta (deletion, cell growth assay) PMID:37787768
- pht1: pht1delta (deletion, cell growth assay) PMID:37787768
- pib1: pib1delta (deletion, cell growth assay) PMID:37787768
- pik3: pik3delta (deletion, cell growth assay) PMID:37787768
- pka1: pka1delta (deletion, cell growth assay) PMID:15821139; pka1delta (deletion, cell growth assay) PMID:37787768
- pku80: pku80delta (deletion, cell growth assay) PMID:37787768
- plb3: plb3delta (deletion, cell growth assay) PMID:37787768
- plc1: plc1delta (deletion, cell growth assay) PMID:37787768
- plt1: plt1delta (deletion, cell growth assay) PMID:37787768
- pmc3: pmc3delta (deletion, cell growth assay) PMID:37787768
- pmd1: pmd1delta (deletion, cell growth assay) PMID:21340088; pmd1delta (deletion, cell growth assay) PMID:37787768; pmd1delta (deletion, cell growth assay) PMID:16849797; 1 more
- pmk1: pmk1delta (deletion, cell growth assay) PMID:37787768
- pmp1: pmp1delta (deletion, cell growth assay) PMID:37787768
- pmp31 (plasma membrane proteolipid Pmp31): pmp31delta (deletion, cell growth assay) PMID:37787768
- pmr1: pmr1delta (deletion, cell growth assay) PMID:37787768
- pmt3: pmt3delta (deletion, cell growth assay) PMID:37787768
- png1: png1delta (deletion, cell growth assay) PMID:37787768
- png2: png2delta (deletion, cell growth assay) PMID:37787768
- pof12: pof12delta (deletion, cell growth assay) PMID:37787768
- pof14: pof14delta (deletion, cell growth assay) PMID:37787768
- pof3: pof3delta (deletion, cell growth assay) PMID:37787768
- pom1: pom1delta (deletion, cell growth assay) PMID:15821139; pom1delta (deletion, cell growth assay) PMID:37787768
- pop1: pop1delta (deletion, cell growth assay) PMID:25552606
- pos1: pos1delta (deletion, cell growth assay) PMID:37787768
- pos5: pos5delta (deletion, cell growth assay) PMID:37787768
- ppa2: ppa2delta (deletion, cell growth assay) PMID:37787768
- ppk11 (PAK-like kinase Ppk11): ppk11delta (deletion, cell growth assay) PMID:37787768
- ppk15: ppk15delta (deletion, cell growth assay) PMID:37787768
- ppk16: ppk16delta (deletion, cell growth assay) PMID:37787768
- ppk26: pan302delta (deletion, cell growth assay) PMID:37787768
- ppk27: ppk27delta (deletion, cell growth assay) PMID:37787768
- ppk29: ppk29delta (deletion, cell growth assay) PMID:37787768
- ppk3: ppk3delta (deletion, cell growth assay) PMID:15821139
- ppk33: ppk33delta (deletion, cell growth assay) PMID:15821139
- ppk6: ppk6delta (deletion, cell growth assay) PMID:15821139; ppk6delta (deletion, cell growth assay) PMID:37787768
- ppk8: ppk8delta (deletion, cell growth assay) PMID:15821139
- ppn1: ppn1delta (deletion, cell growth assay) PMID:37787768
- ppp16: ppp16delta (deletion, cell growth assay) PMID:37787768
- ppr1: ppr1delta (deletion, cell growth assay) PMID:37787768
- ppr10: ppr10delta (deletion, cell growth assay) PMID:37787768
- ppr3: ppr3delta (deletion, cell growth assay) PMID:37787768
- ppr4: ppr4delta (deletion, cell growth assay) PMID:37787768
- ppr7 (PPR repeat-containing protein Ppr7): ppr7delta (deletion, cell growth assay) PMID:37787768
- pqr1: pqr1delta (deletion, cell growth assay) PMID:37787768
- pre6: pre6delta (deletion, cell growth assay) PMID:37787768
- pre9: pre9delta (deletion, cell growth assay) PMID:37787768
- prf1 (RNA polymerase II-associated Paf1 complex protein): prf1delta (deletion, cell growth assay) PMID:37787768
- prm1: prm1delta (deletion, cell growth assay) PMID:37787768
- pro2: pro2delta (deletion, cell growth assay) PMID:37787768
- prt1: prt1delta (deletion, cell growth assay) PMID:22840777
- prw1: prw1delta (deletion, cell growth assay) PMID:37787768
- prz1: prz1delta (deletion, cell growth assay) PMID:37787768
- psg1: psg1delta (deletion, cell growth assay) PMID:37787768
- psg2: psg2delta (deletion, cell growth assay) PMID:37787768
- psu2: psu2delta (deletion, cell growth assay) PMID:37787768
- ptc1: ptc1delta (deletion, cell growth assay) PMID:37787768
- ptc2: ptc2delta (deletion, cell growth assay) PMID:37787768
- ptc3 (protein phosphatase PP2C catalytic subunit Ptc3): ptc3delta (deletion, cell growth assay) PMID:37787768
- ptf2: ptf2delta (deletion, cell growth assay) PMID:37787768
- pth3 (peptide release factor): pth3delta (deletion, cell growth assay) PMID:37787768
- ptl1: ptl1delta (deletion, cell growth assay) PMID:37787768
- pub1: pub1delta (deletion, cell growth assay) PMID:37787768
- puc1 (G1 cyclin Puc1): puc1delta (deletion, cell growth assay) PMID:37787768
- puf1: puf1delta (deletion, cell growth assay) PMID:25375137; puf1delta (deletion, cell growth assay) PMID:37787768
- puf2 (pumilio family RNA-binding protein Puf2): puf2delta (deletion, cell growth assay) PMID:37787768
- puf4: puf4delta (deletion, cell growth assay) PMID:37787768
- pus3: pus3delta (deletion, cell growth assay) PMID:37787768
- pus7: pus7delta (deletion, cell growth assay) PMID:37787768
- pvg2: pvg2delta (deletion, cell growth assay) PMID:37787768
- pvg3: pvg3delta (deletion, cell growth assay) PMID:37787768
- pvg5: pvg5delta (deletion, cell growth assay) PMID:37787768
- pxa1: pxa1delta (deletion, cell growth assay) PMID:37787768
- pxd1: pxd1delta (deletion, cell growth assay) PMID:37787768
- pxl1: pxl1delta (deletion, cell growth assay) PMID:37787768
- pxp2: pxp2delta (deletion, cell growth assay) PMID:37787768
- pyp1: pyp1delta (deletion, cell growth assay) PMID:37787768
- qcr8: qcr8delta (deletion, cell growth assay) PMID:37787768
- qcr9: qcr9delta (deletion, cell growth assay) PMID:37787768
- rad16: rad16delta (deletion, cell growth assay) PMID:37787768
- rad24: rad24delta (deletion, cell growth assay) PMID:37787768
- rad26: rad26delta (deletion, cell growth assay) PMID:37787768
- rad31: rad31delta (deletion, cell growth assay) PMID:37787768
- rad51: rad51delta (deletion, cell growth assay) PMID:37787768
- rad52: rad52delta (deletion, cell growth assay) PMID:37787768
- rad55: rad55delta (deletion, cell growth assay) PMID:37787768
- raf1 (CLRC ubiquitin ligase complex WD repeat subunit Raf1/Dos1): raf1delta (deletion, cell growth assay) PMID:37787768
- rav1: rav1delta (deletion, cell growth assay) PMID:37787768
- rav2 (RAVE complex subunit Rav2): rav2delta (deletion, cell growth assay) PMID:37787768
- rax2: rax2delta (deletion, cell growth assay) PMID:37787768
- rcd1: rcd1delta (deletion, cell growth assay) PMID:37787768
- rcf2: rcf2delta (deletion, cell growth assay) PMID:37787768
- rcn1: rcn1delta (deletion, cell growth assay) PMID:37787768
- rdh54: rdh54delta (deletion, cell growth assay) PMID:37787768
- rdp1: rdp1delta (deletion, cell growth assay) PMID:37787768
- rec14: rec14delta (deletion, cell growth assay) PMID:37787768
- red1: red1delta (deletion, cell growth assay) PMID:37787768
- rep2: rep2delta (deletion, cell growth assay) PMID:37787768
- rer1: rer1delta (deletion, cell growth assay) PMID:37787768
- res2: res2delta (deletion, cell growth assay) PMID:37787768
- rev1: rev1delta (deletion, cell growth assay) PMID:37787768
- rex1: rex1delta (deletion, cell growth assay) PMID:37787768
- rfp2: rfp2delta (deletion, cell growth assay) PMID:37787768
- rga2: rga2delta (deletion, cell growth assay) PMID:37787768
- rga3: rga3delta (deletion, cell growth assay) PMID:37787768
- rga5: rga5delta (deletion, cell growth assay) PMID:37787768
- rga7: rga7delta (deletion, cell growth assay) PMID:37787768
- rgp1: rgp1delta (deletion, cell growth assay) PMID:37787768
- rgs1: rgs1delta (deletion, cell growth assay) PMID:37787768
- rhn1: rhn1delta (deletion, cell growth assay) PMID:37787768
- rho4: rho4delta (deletion, cell growth assay) PMID:37787768
- ric1: ric1delta (deletion, cell growth assay) PMID:37787768
- rik1: rik1delta (deletion, cell growth assay) PMID:37787768
- rlc1: rlc1delta (deletion, cell growth assay) PMID:37787768
- rmn1: rmn1delta (deletion, cell growth assay) PMID:37787768
- rnc1: rnc1delta (deletion, cell growth assay) PMID:25375137; rnc1delta (deletion, cell growth assay) PMID:37787768
- rnf170: rnf170delta (deletion, cell growth assay) PMID:37787768
- rng8: rng8delta (deletion, cell growth assay) PMID:37787768
- rng9: rng9delta (deletion, cell growth assay) PMID:37787768
- rog1: rog1delta (deletion, cell growth assay) PMID:37787768
- rok1: rok1delta (deletion, cell growth assay) PMID:37787768
- rox3 (mediator complex subunit Med19): rox3delta (deletion, cell growth assay) PMID:37787768
- rpb4 (DNA-directed RNA polymerase II subunit Rpb4): rpb4+ (wild_type, Knockdown, cell growth assay) PMID:30862564
- rpb7: rpb7+ (wild_type, Knockdown, cell growth assay) PMID:30862564
- rpl1101: rpl1101delta (deletion, cell growth assay) PMID:37787768
- rpl1102: rpl1102delta (deletion, cell growth assay) PMID:37787768
- rpl1202 (60S ribosomal protein uL11): rpl1202delta (deletion, cell growth assay) PMID:37787768; rpl1202delta (deletion, cell growth assay) PMID:33223513
- rpl15: rpl15delta (deletion, cell growth assay) PMID:37787768
- rpl1601: rpl1601delta (deletion, cell growth assay) PMID:37787768
- rpl1602: rpl1602delta (deletion, cell growth assay) PMID:33223513
- rpl1702: rpl1702delta (deletion, cell growth assay) PMID:37787768
- rpl1902: rpl1902delta (deletion, cell growth assay) PMID:37787768
- rpl2001 (60S ribosomal protein eL20): rpl2001delta (deletion, cell growth assay) PMID:37787768
- rpl2002: rpl2002delta (deletion, cell growth assay) PMID:37787768
- rpl2401 (60S ribosomal protein eL24): rpl2401delta (deletion, cell growth assay) PMID:37787768
- rpl26: rpl26delta (deletion, cell growth assay) PMID:37787768
- rpl3202: rpl3202delta (deletion, cell growth assay) PMID:37787768
- rpl3602: rpl3602delta (deletion, cell growth assay) PMID:37787768
- rpl3702: rpl3702delta (deletion, cell growth assay) PMID:37787768
- rpl3801: rpl3801delta (deletion, cell growth assay) PMID:37787768
- rpl3802: rpl3802delta (deletion, cell growth assay) PMID:37787768
- rpl39: rpl39delta (deletion, cell growth assay) PMID:37787768
- rpl4301: rpl4301delta (deletion, cell growth assay) PMID:37787768
- rpl502 (60S ribosomal protein L5): rpl502delta (deletion, cell growth assay) PMID:33223513
- rpl901: rpl901delta (deletion, cell growth assay) PMID:37787768
- rpm1: rpm1delta (deletion, cell growth assay) PMID:37787768
- rpm2: rpm2delta (deletion, cell growth assay) PMID:37787768
- rpp101: rpp101delta (deletion, cell growth assay) PMID:37787768
- rpp201: rpp201delta (deletion, cell growth assay) PMID:37787768
- rps001 (40S ribosomal protein uS2): rps001delta (deletion, cell growth assay) PMID:37787768
- rps1002: rps1002delta (deletion, cell growth assay) PMID:33223513
- rps101: rps101delta (deletion, cell growth assay) PMID:37787768
- rps1101: rps1101delta (deletion, cell growth assay) PMID:37787768
- rps1201: rps1201delta (deletion, cell growth assay) PMID:37787768
- rps1402 (40S ribosomal protein uS11): rps1402delta (deletion, cell growth assay) PMID:37787768
- rps1502: rps1502delta (deletion, cell growth assay) PMID:37787768
- rps1601: rps1601delta (deletion, cell growth assay) PMID:33223513
- rps1602: rps1602delta (deletion, cell growth assay) PMID:37787768
- rps1701: rps1701delta (deletion, cell growth assay) PMID:37787768
- rps1802 (40S ribosomal protein uS13): rps1802delta (deletion, cell growth assay) PMID:33223513
- rps1901 (40S ribosomal protein eS19): rps1901delta (deletion, cell growth assay) PMID:33223513
- rps1902: rps1902delta (deletion, cell growth assay) PMID:37787768
- rps2201: rps2201delta (deletion, cell growth assay) PMID:37787768
- rps23: rps23delta (deletion, cell growth assay) PMID:37787768
- rps2302: rps2302delta (deletion, cell growth assay) PMID:37787768
- rps2401 (40S ribosomal protein eS24): rps2401delta (deletion, cell growth assay) PMID:37787768
- rps2402: rps2402delta (deletion, cell growth assay) PMID:33223513
